Relations of Homo sapiens LMAN1 in curated interaction databases, through Pathway Commons

LMAN1 interacts with ABCC1 (BioGRID) [PMID 34079125]; ABCD3 (BioGRID) [PMID 34079125]; ACBD3 (BioGRID) [PMID 34079125]; ACP3 (BioGRID) [PMID 28675297]; ACSL3 (BioGRID) [PMID 34079125]; ADCY9 (BioGRID) [PMID 34079125]; ADD3 (BioGRID) [PMID 34079125]; AFG3L2 (BioGRID) [PMID 34079125]; AGPS (BioGRID) [PMID 26344197]; AKAP1 (BioGRID) [PMID 34079125]; ALDH3A2 (BioGRID) [PMID 34079125]; ALDOA (BioGRID) [PMID 26344197]; ALDOC (BioGRID) [PMID 26344197]; ANKLE2 (BioGRID) [PMID 34079125]; ANPEP (BioGRID) [PMID 34709727]; AP3M1 (BioGRID) [PMID 34079125]; APP (BioGRID) [PMID 21832049]; APPL1 (BioGRID) [PMID 33961781]; ARF6 (BioGRID) [PMID 34079125]; ARHGAP1 (BioGRID) [PMID 34079125]; ARMCX3 (BioGRID) [PMID 31536960]; ATP1A1 (BioGRID) [PMID 26344197, 34079125]; ATP1B1 (BioGRID) [PMID 26344197]; ATP2A1 (BioGRID) [PMID 34079125]; ATP2A2 (BioGRID) [PMID 26344197].
LMAN1 interacts with ATP2B1 (BioGRID) [PMID 34079125]; ATP5F1A (BioGRID) [PMID 26344197]; ATP5F1C (BioGRID) [PMID 26344197]; ATP5MG (BioGRID) [PMID 26344197]; ATP5PB (BioGRID) [PMID 26344197]; ATP6AP2 (BioGRID) [PMID 34079125]; AUP1 (BioGRID) [PMID 34079125]; AXL (IntAct/BioGRID) [PMID 35384245]; B3GAT1 (BioGRID) [PMID 34079125]; BAG2 (BioGRID) [PMID 34079125]; BASP1 (BioGRID) [PMID 34079125]; BCAP29 (BioGRID) [PMID 19342655]; BCAP31 (BioGRID) [PMID 19342655, 34079125]; BCAR1 (IntAct) [PMID 28007913]; BET1 (IntAct/BioGRID) [PMID 29568061]; BIRC3 (BioGRID) [PMID 30948266]; BSG (BioGRID) [PMID 34079125]; CA9 (BioGRID) [PMID 28692057]; CACYBP (BioGRID) [PMID 34079125]; CALR3 (BioGRID) [PMID 31056421, 34079125]; CALU (BioGRID) [PMID 34079125]; CAMLG (BioGRID) [PMID 34079125]; CANX (IntAct/BioGRID) [PMID 19342655, 26344197, 29568061]; CAV1 (BioGRID) [PMID 34079125]; CCDC47 (BioGRID) [PMID 34079125].
LMAN1 interacts with CCDC6 (BioGRID) [PMID 35384245]; CCDC90B (BioGRID) [PMID 32877691]; CD274 (BioGRID) [PMID 32941674]; CDC37 (BioGRID) [PMID 34079125]; CDC42 (BioGRID) [PMID 31871319]; CDK7 (BioGRID) [PMID 36042349]; CDKAL1 (BioGRID) [PMID 34079125]; CEMIP2 (BioGRID) [PMID 34079125]; CFC1 (BioGRID) [PMID 33961781]; CFTR (IntAct) [PMID 36012204]; CGREF1 (BioGRID) [PMID 33961781]; CHMP4C (BioGRID) [PMID 31586073]; CIP2A (BioGRID) [PMID 34079125]; CIT (BioGRID) [PMID 31586073]; CKAP4 (BioGRID) [PMID 34079125]; CLCC1 (BioGRID) [PMID 34079125]; CLCN7 (BioGRID) [PMID 34079125]; CLEC4E (BioGRID) [PMID 34709727]; CLPTM1 (IntAct/BioGRID) [PMID 27173435]; CLSTN2 (BioGRID) [PMID 33961781]; CNPY3 (BioGRID) [PMID 36966971]; COPA (BioGRID) [PMID 22337587, 34079125]; COPB1 (BioGRID) [PMID 22337587]; COPB2 (BioGRID) [PMID 22337587]; COPE (BioGRID) [PMID 22337587].
LMAN1 interacts with COPZ1 (BioGRID) [PMID 35271311]; COX4I1 (IntAct/BioGRID) [PMID 29568061]; CPD (BioGRID) [PMID 34079125]; CTBP1 (IntAct) [PMID 31041561]; CTNND1 (BioGRID) [PMID 34079125]; CTSB (BioGRID) [PMID 34709727]; CTSL (BioGRID) [PMID 34709727]; CTSS (BioGRID) [PMID 34709727]; CUL4A (BioGRID) [PMID 32235678]; CXADR (BioGRID) [PMID 34079125]; CYB5B (BioGRID) [PMID 34079125]; CYC1 (BioGRID) [PMID 26344197]; CYP2C9 (BioGRID) [PMID 34079125]; DDRGK1 (BioGRID) [PMID 34079125]; DDX1 (BioGRID) [PMID 29395067]; DEPDC1B (BioGRID) [PMID 34079125]; DERL1 (BioGRID) [PMID 34079125]; DHCR7 (BioGRID) [PMID 34079125]; DHFR2 (BioGRID) [PMID 34079125]; DHRS7 (BioGRID) [PMID 34079125]; DLAT (BioGRID) [PMID 26344197]; DNAJB11 (BioGRID) [PMID 33957083]; DNAJB12 (BioGRID) [PMID 33957083]; DNAJB14 (BioGRID) [PMID 33957083]; DNAJB9 (BioGRID) [PMID 33957083].
LMAN1 interacts with DNAJC1 (BioGRID) [PMID 33957083]; DNAJC10 (BioGRID) [PMID 33957083]; DNAJC16 (BioGRID) [PMID 33957083]; DNAJC18 (BioGRID) [PMID 33957083]; DNAJC25 (BioGRID) [PMID 33957083]; DNAJC3 (BioGRID) [PMID 33957083]; DNAJC30 (BioGRID) [PMID 33957083]; DNAJC5 (BioGRID) [PMID 33957083]; DNAJC7 (BioGRID) [PMID 22337587, 34079125]; DPP4 (BioGRID) [PMID 34709727]; DSC2 (BioGRID) [PMID 34079125]; DSG2 (BioGRID) [PMID 34079125]; DST (BioGRID) [PMID 34079125]; EBAG9 (BioGRID) [PMID 34079125]; EDEM1 (BioGRID) [PMID 32423001]; EDEM3 (BioGRID) [PMID 28366632]; EFNB1 (BioGRID) [PMID 34079125]; EIF2AK3 (BioGRID) [PMID 34079125]; EIF3I (BioGRID) [PMID 26344197]; ELAVL1 (BioGRID) [PMID 19322201]; ELOVL5 (BioGRID) [PMID 34079125]; EMC1 (BioGRID) [PMID 27342126]; EMC2 (BioGRID) [PMID 27342126]; EMD (BioGRID) [PMID 34079125]; EPB41L1 (BioGRID) [PMID 34079125].
LMAN1 interacts with EPHA10 (IntAct/BioGRID) [PMID 35384245]; EPHA2 (BioGRID) [PMID 34079125]; EPHA8 (IntAct/BioGRID) [PMID 35384245]; ERGIC1 (BioGRID) [PMID 34079125]; ERGIC2 (BioGRID) [PMID 34079125]; ERP44 (IntAct) [PMID 17805346]; ESYT1 (BioGRID) [PMID 34079125]; ESYT2 (BioGRID) [PMID 34079125]; EXD2 (BioGRID) [PMID 34079125]; F8 (BioGRID/HPRD) [PMID 14629470]; FAF2 (BioGRID) [PMID 34079125]; FAM83B (BioGRID) [PMID 34079125]; FAM91A1 (BioGRID) [PMID 34079125]; FIS1 (BioGRID) [PMID 32877691]; FKBP4 (BioGRID) [PMID 34079125]; FKBP8 (BioGRID) [PMID 32877691, 34079125]; FLVCR1 (BioGRID) [PMID 34079125]; FNDC3A (BioGRID) [PMID 34079125]; GAPDHS (BioGRID) [PMID 33961781]; GINM1 (IntAct/BioGRID) [PMID 28514442, 33961781]; GJA1 (BioGRID) [PMID 34079125]; GJD3 (BioGRID) [PMID 34079125]; GLMN (BioGRID) [PMID 34079125]; GOLGA2 (BioGRID) [PMID 34079125]; GOLGB1 (BioGRID) [PMID 34079125].
LMAN1 interacts with GORASP2 (BioGRID) [PMID 34079125, 35271311]; GPAT3 (BioGRID) [PMID 34079125]; HACD3 (BioGRID) [PMID 34079125]; HAX1 (BioGRID) [PMID 32877691]; HDAC1 (BioGRID) [PMID 34709266]; HK1 (BioGRID) [PMID 31536960]; HLA-A (BioGRID) [PMID 19342655, 34079125]; HM13 (BioGRID) [PMID 34079125]; HMOX2 (BioGRID) [PMID 34079125]; HNRNPU (BioGRID) [PMID 22939629]; HPN (BioGRID) [PMID 33961781]; HRAS (IntAct) [PMID 30194290]; HSD17B11 (BioGRID) [PMID 34079125]; HSD17B12 (BioGRID) [PMID 34079125]; HSD3B7 (BioGRID) [PMID 34079125]; HSP90AA1 (BioGRID) [PMID 22939629]; HSPA13 (BioGRID) [PMID 33957083]; HSPA1A (BioGRID) [PMID 22337587]; HSPA1B (BioGRID) [PMID 22337587]; HSPA5 (BioGRID) [PMID 33957083]; HSPA7 (BioGRID) [PMID 22337587]; HSPA8 (BioGRID) [PMID 22337587, 32687490, 33957083]; IFIT2 (BioGRID) [PMID 34079125]; IGF2R (BioGRID) [PMID 34079125]; ISG15 (BioGRID) [PMID 33024031].
LMAN1 interacts with ITGB1 (BioGRID) [PMID 34079125]; ITPR2 (BioGRID) [PMID 34079125]; ITPR3 (BioGRID) [PMID 34079125]; JPH1 (BioGRID) [PMID 34079125]; KCNB2 (BioGRID) [PMID 34079125]; KCNK3 (IntAct) [PMID 36012204]; KDM1A (BioGRID) [PMID 34709266]; KIFBP (BioGRID) [PMID 34079125]; KRAS (IntAct/BioGRID) [PMID 30194290, 34079125]; KTN1 (BioGRID) [PMID 34079125]; LAMP1 (IntAct/BioGRID) [PMID 29568061, 34079125]; LAMP2 (BioGRID) [PMID 34079125]; LAMP3 (BioGRID) [PMID 34079125]; LBR (BioGRID) [PMID 34079125]; LEMD3 (BioGRID) [PMID 34079125]; LGALS1 (BioGRID) [PMID 26344197]; LINC00632 (BioGRID) [PMID 36527092]; LLGL1 (BioGRID) [PMID 34079125]; LMAN1L (BioGRID) [PMID 33961781]; LMBR1L (BioGRID) [PMID 31073040]; LMNA (IntAct/BioGRID) [PMID 29568061, 34079125]; LMNB1 (BioGRID) [PMID 34079125]; LNPEP (BioGRID) [PMID 34079125]; LNPK (BioGRID) [PMID 34079125]; LRPPRC (BioGRID) [PMID 26344197].
LMAN1 interacts with LRRC49 (BioGRID) [PMID 34079125]; LRRC59 (BioGRID) [PMID 34079125]; LRRK2 (IntAct) [PMID 31046837]; LSG1 (BioGRID) [PMID 34079125]; LYN (BioGRID) [PMID 34079125]; MACO1 (BioGRID) [PMID 34079125]; MARCKS (BioGRID) [PMID 34079125]; MARK2 (BioGRID) [PMID 34079125]; MARK3 (BioGRID) [PMID 34079125]; MCFD2 (IntAct/DIP/BioGRID/HPRD) [PMID 12717434, 16304051, 17971482, 19787799, 20138881, 20142513 and 2 more]; MIA3 (BioGRID) [PMID 34079125]; MST1R (IntAct/BioGRID) [PMID 35384245]; MTCH2 (BioGRID) [PMID 26344197]; MXRA7 (BioGRID) [PMID 34079125]; NDC1 (BioGRID) [PMID 34079125]; NDUFB8 (BioGRID) [PMID 26344197]; NHLRC2 (BioGRID) [PMID 30397336]; NOP56 (BioGRID) [PMID 34079125]; NOTCH2 (BioGRID) [PMID 34079125]; NR2C2 (BioGRID) [PMID 30463901]; NRAS (IntAct/BioGRID) [PMID 30194290]; NSDHL (BioGRID) [PMID 34079125]; NSFL1C (BioGRID) [PMID 34079125]; NTRK1 (BioGRID) [PMID 25921289]; NUDC (BioGRID) [PMID 34079125].
LMAN1 interacts with NUDCD2 (BioGRID) [PMID 34079125]; NUDCD3 (BioGRID) [PMID 34079125]; NUDT21 (BioGRID) [PMID 26344197]; NUMB (BioGRID) [PMID 34079125]; NUP155 (BioGRID) [PMID 34079125]; OCIAD1 (BioGRID) [PMID 34079125]; OCLN (BioGRID) [PMID 34079125]; OGT (BioGRID) [PMID 32994395]; OSBPL8 (BioGRID) [PMID 34079125]; OTULINL (BioGRID) [PMID 31056421]; P4HB (BioGRID) [PMID 22337587, 26344197]; PAK4 (BioGRID) [PMID 34079125]; PANX1 (BioGRID) [PMID 34079125]; PCM1 (BioGRID) [PMID 35384245]; PDCD6 (BioGRID) [PMID 26344197]; PDE3B (BioGRID) [PMID 34079125]; PDIA4 (BioGRID) [PMID 34079125]; PDZD8 (BioGRID) [PMID 34079125]; PGRMC1 (BioGRID) [PMID 34079125]; PGRMC2 (BioGRID) [PMID 34079125]; PHB1 (BioGRID) [PMID 26344197, 34079125]; PHB2 (BioGRID) [PMID 26344197]; PHF21A (BioGRID) [PMID 34709266]; PIGS (BioGRID) [PMID 22939629]; PIH1D1 (BioGRID) [PMID 34079125].
LMAN1 interacts with PKP2 (BioGRID) [PMID 34079125]; PLD3 (BioGRID) [PMID 35007762]; PLEKHA4 (BioGRID) [PMID 31091453]; PMAIP1 (BioGRID) [PMID 32913203]; POR (BioGRID) [PMID 34079125]; PPFIBP1 (BioGRID) [PMID 34079125]; PPM1H (IntAct/BioGRID) [PMID 27880917]; PPP5C (BioGRID) [PMID 34079125]; PRAF2 (BioGRID) [PMID 34079125]; PREB (BioGRID) [PMID 34079125]; PRG2 (BioGRID) [PMID 33961781]; PRKN (BioGRID) [PMID 35256949, 35509820]; PSMD1 (BioGRID) [PMID 34079125]; PTPN1 (BioGRID) [PMID 32877691, 34079125]; PTPN2 (IntAct) [PMID 16595549]; PTPRG (BioGRID) [PMID 34079125]; PTPRH (BioGRID) [PMID 28675297]; PTPRM (BioGRID) [PMID 28675297]; PTPRO (BioGRID) [PMID 27432908, 28675297]; PXMP2 (BioGRID) [PMID 34079125]; RAB11A (BioGRID) [PMID 34079125]; RAB2A (BioGRID) [PMID 34079125]; RAB35 (BioGRID) [PMID 34079125]; RAB3B (BioGRID) [PMID 34079125]; RAB3GAP1 (BioGRID) [PMID 22337587].
LMAN1 interacts with RAB3GAP2 (BioGRID) [PMID 22337587]; RAB4A (BioGRID) [PMID 34079125]; RAB5A (BioGRID) [PMID 34079125]; RAB5C (BioGRID) [PMID 34079125]; RAB7A (BioGRID) [PMID 34079125, 34432599]; RAB9A (BioGRID) [PMID 34079125]; RABL3 (BioGRID) [PMID 34079125]; RAC1 (BioGRID) [PMID 31871319]; RAC2 (BioGRID) [PMID 31871319]; RAC3 (BioGRID) [PMID 31871319]; RAF1 (BioGRID) [PMID 34079125]; RALGAPA1 (BioGRID) [PMID 34079125]; RASAL2 (BioGRID) [PMID 34079125]; RB1CC1 (BioGRID) [PMID 34226595]; RCOR1 (BioGRID) [PMID 34709266]; REEP5 (BioGRID) [PMID 34079125]; RET (IntAct/BioGRID) [PMID 35384245]; RETREG1 (BioGRID) [PMID 34079125]; RHOA (BioGRID) [PMID 31871319]; RHOB (BioGRID) [PMID 31871319]; RHOC (BioGRID) [PMID 31871319]; RHOD (BioGRID) [PMID 31871319]; RHOF (BioGRID) [PMID 31871319]; RHOG (BioGRID) [PMID 31871319]; RHOH (BioGRID) [PMID 31871319].
LMAN1 interacts with RHOJ (BioGRID) [PMID 31871319]; RHOT2 (BioGRID) [PMID 32877691]; RMDN3 (BioGRID) [PMID 35271311]; RND1 (BioGRID) [PMID 31871319]; RND2 (BioGRID) [PMID 31871319]; RNF4 (BioGRID) [PMID 29180619]; RPAP3 (BioGRID) [PMID 34079125]; RPL7A (BioGRID) [PMID 34079125]; RPN1 (BioGRID) [PMID 34079125]; RPN2 (BioGRID) [PMID 34079125]; SCAMP1 (BioGRID) [PMID 34079125]; SCAP (BioGRID) [PMID 33961781]; SDC3 (BioGRID) [PMID 28675297]; SEC22B (BioGRID) [PMID 34079125]; SEC61B (BioGRID) [PMID 32788342, 34079125]; SEC62 (BioGRID) [PMID 34079125]; SEC63 (BioGRID) [PMID 33957083, 34079125]; SENP2 (BioGRID) [PMID 34079125]; SERPINA1 (IntAct/BioGRID) [PMID 31142615]; SLC12A2 (BioGRID) [PMID 34079125]; SLC19A1 (BioGRID) [PMID 34079125]; SLC1A5 (BioGRID) [PMID 34079125]; SLC25A11 (BioGRID) [PMID 34079125]; SLC25A46 (BioGRID) [PMID 32877691]; SLC30A1 (BioGRID) [PMID 34079125].
LMAN1 interacts with SLC30A9 (BioGRID) [PMID 34079125]; SLC38A1 (BioGRID) [PMID 34079125]; SLC38A2 (BioGRID) [PMID 34079125]; SLC39A14 (BioGRID) [PMID 34079125]; SLC39A6 (BioGRID) [PMID 34079125]; SLC3A2 (BioGRID) [PMID 34079125]; SLC4A7 (BioGRID) [PMID 34079125]; SLC6A15 (BioGRID) [PMID 34079125]; SLC6A8 (BioGRID) [PMID 34079125]; SLC7A5 (BioGRID) [PMID 34079125]; SLC9A1 (BioGRID) [PMID 34079125]; SMCR8 (BioGRID) [PMID 34079125]; SMPD4 (BioGRID) [PMID 34079125]; SNAP23 (BioGRID) [PMID 34079125]; SNAP29 (BioGRID) [PMID 34079125]; SNX9 (IntAct) [PMID 15703209]; SOAT1 (BioGRID) [PMID 34079125]; SPC25 (BioGRID) [PMID 34079125]; SPRY4 (BioGRID) [PMID 34079125]; SPTBN2 (BioGRID) [PMID 34079125]; SPTBN5 (BioGRID) [PMID 34079125]; SRPRA (BioGRID) [PMID 34079125]; SSR1 (BioGRID) [PMID 26344197, 34079125]; ST13 (BioGRID) [PMID 34079125]; ST14 (BioGRID) [PMID 33961781].
LMAN1 interacts with ST7 (BioGRID) [PMID 29395067]; STBD1 (BioGRID) [PMID 34079125]; STEAP3 (BioGRID) [PMID 34079125]; STIM1 (BioGRID) [PMID 34079125]; STIM2 (BioGRID) [PMID 34079125]; STIP1 (BioGRID) [PMID 34079125]; STOML2 (BioGRID) [PMID 26344197]; STT3B (BioGRID) [PMID 34079125]; STUB1 (BioGRID) [PMID 34079125]; STX5 (BioGRID) [PMID 34079125]; STX6 (BioGRID) [PMID 34079125]; STX7 (BioGRID) [PMID 34079125]; SUGT1 (BioGRID) [PMID 34079125]; SUN1 (BioGRID) [PMID 34079125]; SURF4 (IntAct) [PMID 18287528]; SYNE1 (BioGRID) [PMID 34079125]; SYNE2 (BioGRID) [PMID 34079125]; SYNE3 (BioGRID) [PMID 34079125]; TACC1 (BioGRID) [PMID 34079125]; TAF1 (BIND) [PMID 12808131]; TBC1D8 (BioGRID) [PMID 34079125]; TCTN1 (IntAct/BioGRID) [PMID 26638075]; TCTN2 (IntAct/BioGRID) [PMID 26638075, 27173435]; TCTN3 (IntAct/BioGRID) [PMID 26638075]; TEX101 (IntAct/BioGRID) [PMID 30097533].
LMAN1 interacts with TEX2 (BioGRID) [PMID 34079125]; TEX264 (BioGRID) [PMID 34079125]; TFRC (BioGRID) [PMID 34079125, 34709727]; TGOLN2 (IntAct/BioGRID) [PMID 29568061, 35696571]; TMED10 (BioGRID) [PMID 26344197]; TMED2 (BioGRID) [PMID 22939629]; TMED4 (BioGRID) [PMID 26344197]; TMED5 (IntAct) [PMID 22094269]; TMED9 (BioGRID) [PMID 26344197]; TMEM106B (BioGRID) [PMID 33545068]; TMEM17 (IntAct/BioGRID) [PMID 26638075]; TMEM199 (BioGRID) [PMID 34079125]; TMEM209 (BioGRID) [PMID 34079125]; TMEM216 (IntAct/BioGRID) [PMID 26638075]; TMEM87A (BioGRID) [PMID 34079125]; TMPO (BioGRID) [PMID 34079125]; TMPRSS11B (BioGRID) [PMID 34709727]; TMPRSS13 (BioGRID) [PMID 33961781]; TMT1A (BioGRID) [PMID 34079125]; TMX1 (BioGRID) [PMID 26344197]; TOR1AIP1 (BioGRID) [PMID 34079125]; TOR1AIP2 (BioGRID) [PMID 34079125]; TOX3 (BioGRID) [PMID 34079125]; TPD52L2 (BioGRID) [PMID 34079125]; TRIM13 (BioGRID) [PMID 34079125].
LMAN1 interacts with TRIM67 (BioGRID) [PMID 36215168]; TRPM7 (BioGRID) [PMID 34079125]; TTC1 (BioGRID) [PMID 34079125]; TTC4 (BioGRID) [PMID 34079125]; TUBB3 (BioGRID) [PMID 22337587]; TUBB4B (BioGRID) [PMID 22337587]; TUFM (BioGRID) [PMID 26344197]; TXNL1 (BioGRID) [PMID 34079125]; UBE2J1 (BioGRID) [PMID 34079125]; UBIAD1 (BioGRID) [PMID 34079125]; UBL5 (BioGRID) [PMID 21614000]; UBXN4 (BioGRID) [PMID 34079125]; UBXN6 (BioGRID) [PMID 22337587]; UFL1 (BioGRID) [PMID 34079125]; UQCRC1 (BioGRID) [PMID 26344197]; UQCRC2 (BioGRID) [PMID 26344197]; UQCRQ (BioGRID) [PMID 26344197]; USO1 (IntAct) [PMID 17805346]; VAMP3 (BioGRID) [PMID 34079125]; VANGL1 (BioGRID) [PMID 34079125]; VANGL2 (BioGRID) [PMID 34079125]; VAPA (BioGRID) [PMID 34079125]; VAPB (BioGRID) [PMID 34079125]; VCP (BioGRID) [PMID 22337587]; VDAC2 (BioGRID) [PMID 31536960].
LMAN1 interacts with VEZT (BioGRID) [PMID 34079125]; VHL (IntAct) [PMID 17353931]; VIRMA (BioGRID) [PMID 29507755]; VPS13A (BioGRID) [PMID 34079125]; VPS13C (BioGRID) [PMID 35271311]; VRK2 (BioGRID) [PMID 34079125]; WDR41 (BioGRID) [PMID 34079125]; WDR6 (BioGRID) [PMID 34079125]; WWOX (BioGRID) [PMID 34079125]; YBX1 (BioGRID) [PMID 22939629]; YES1 (BioGRID) [PMID 34079125]; YIPF3 (BioGRID) [PMID 21757827]; YKT6 (BioGRID) [PMID 34079125]; ZFPL1 (BioGRID) [PMID 34079125]; ZNF598 (BioGRID) [PMID 28685749]; ZRANB1 (BioGRID) [PMID 35944360]; ZW10 (BioGRID) [PMID 34079125].
LMAN1 is affected by calcium(2+) (IntAct) [PMID 14681455, 24498414, 32356523, 37334845].
LMAN1 is in a complex with MCFD2 (IntAct) [PMID 14681455, 24498414, 32356523, 37334845].